# Glutamate-gated chloride channel subunits (GLU-CL)

Organism: Drosophila melanogaster
Source: FlyBase gene groups

Members (1):
- GluClalpha (Glutamate-gated chloride channel subunit alpha)

Identifier: FBgg0000554
Parent terms: subgroup of Ligand-gated chloride channel subunits (LGCC)
